Gene set: IGR1
Species: Homo sapiens
Database: Harmonizome dataset CCLE Cell Line Gene CNV Profiles
Set type: cell line
Association: gene-cell line associations by copy number variation of gene across cell lines
Measurement: copy number variation by microarray

High copy number (1070):
AMER1, USP9X, NYX, LRRC19, TASL, PLAA, DUSP21, FUNDC1, RGN, IFNK, GK, LOC100506422, TUSC1, CAAP1, MAGED1, C9orf72, KDM6A, ASB12, IFT74, EQTN, NEXMIF, DIPK2B, MAGEB2, MAGEB3, MAGEB1,
MAGEB4, TAB3, MTMR8, TEK, REXO6P, NR0B1, GPR82, DDX3X, FTHL17, FAM47A, GPR34, LOC100132831, KRABD4, EFHC2, SDHB, PADI2, PADI6, PADI1, PADI4, RCC2, PADI3, CHKB-DT, CHKB, CPT1B, CHKB-CPT1B,
LMF2, MIOX, NCAPH2, SCO2, ADM2, TYMP, SBF1, ECE1, SYCE3, KLHDC7B, IFT56, RBM10, NDUFB11, UBA1, INE1, USP11, CDK16, PRDM2, MIR491, MIR4474, ATP13A2, MFAP2, CERT1, MIR4695, ALDH4A1,
TAS1R2, KLHDC7A, PAX7, ARHGEF10L, AKR7A2, SLC66A1, EMC1, AKR7A3, MRTO4, LOC100506730, IGSF21, ACTL8, RPS6, ACER2, MIR4473, SLC24A2, MLLT3, MST1P2, PDPN, ARGFX, NBPF1, MOB3B, PRAMEF11, CHST7, CFP,
TIMP1, LINC01545, LINC01281, SYN1, ZNF674-AS1, MPC1L, ZNF674, CASK, RP2, UXT, ZNF157, ELK1, MED14, ZNF41, UXT-AS1, MIR4769, ATP6AP2, CXorf38, CXXC1P1, ARAF, SNORA11C, JADE3, MOXD1, IFNB1, IFNW1,
IFNA4, IFNA21, IFNA7, IFNA14, IFNA17, IFNA16, IFNA22P, IFNA5, KLHL9, IFNA6, IFNA2, IFNA13, IFNA8, IFNA1, IFNE, MIR31, MIR31HG, RNU6-48P, CFAP107, TNFRSF1B, DHRS3, AADACL4, AADACL3, PRAMEF12, CPLANE2,
ARHGEF19, SPATA21, HACD4, UBR4, NECAP2, CROCCP3, AKR7L, P2RY10, ITM2A, MIR4328, MAGT1, ATP7A, ATRX, PGK1, CYSLTR1, FGF16, GPR174, PGAM4, COX7B, TAF9B, CROCCP2, FOCAD, DENND4C, LOC400736, LRRC38,
PRAMEF17, LOC100507424, RHNO1, CACNA1C-AS1, FOXM1, NRIP2, LOC283440, ITFG2, FKBP4, CACNA1C-IT3, FBXO42, SZRD1, CACNA1C-AS4, DCP1B, LINC00940, MIR3649, LINC00942, FBXL14, WNT5B, RAD52, IFNA10, BCOR, SLC9A7, TSPAN7, VPS13D,
PRAMEF1, PLIN2, EPHA2, SPEN-AS1, CIMAP1B, GAPT, PLK2, LPAR4, RTL3, IFFO2, CHMP5, BAG1, SPINK4, UQCRHL, SLC25A34, AGMAT, FBLIM1, DNAJC16, CTRC, TMEM82, CASP9, CELA2B, CELA2A, EFHD2, SMU1,
ANAPC1P1, B4GALT1, DNAJA1, APTX, TMEM215, RRAGA, SCARNA8, SAXO1, HAUS6, ADAMTSL1, CNTLN, MIR3152, PRAMEF16, CROCC, SH3GL2, PRAMEF14, PRAMEF15, PRAMEF9, PRAMEF19, LOC391003, ADIPOR2, LRTM2, TULP3, SLC15A5, MIR221,
MIR384, MIR222, ZBTB17, SRARP, SPEN, FAM131C, CLCNKB, HSPB7, CLCNKA, HNRNPCL2, PRAMEF20, DDI2, WNK1, TMEM51-AS1, NR3C2, RAB3C, NDUFB6, TAF1L, IL1RAPL1, DYNLT3, XK, CYBB, MAGEB16, FAM47B, OTC,
RPGR, LOC154761, EPHA1-AS1, CTAGE6, PRAMEF10, PRAMEF4, CACNA2D4, ERC1, TCAF1, SRPX, TMEM47, CFAP47, SIK1, MAOB, MAOA, NDP, H2AP, NBDY, NOBOX, CTAGE15, LOC285074, LANCL3, TCAF2, LOC283922, OR2A5,
FHAD1, TPK1, TBX22, GSTT4, DMAC1, PPP4R3C, PRRG1, VENTXP1, YWHAH-AS1, YWHAH, PLEKHM2, OR2F1, OR2A25, OR2A2, OR2A12, OR2A14, OR6B1, OR2F2, SLC5A4, RFPL2, FOXRED2, TXN2, EIF3D, CYTOR, AP1B1P1,
SLC5A1, MIR548F4, AGK, LOC389705, CER1, LOC649330, HNRNPCL1, TTC39B, LINC00583, KAZN, TYRP1, LURAP1L, CACNG2, LINC00207, SSTR3, IL2RB, C1QTNF6, RAC2, TMPRSS6, RTL6, MAGEB18, MAGEB6, DCAF8L1, SHISAL1, PCDH11Y,
DBF4, PNPLA3, PNPLA5, SAMM50, DRG1, EFCAB6-AS1, EIF4ENIF1, MCAT, MPPED1, BIK, CUL1, FAM106C, PIP, PISD, PDE4D, PRSS37, OR9A4, FBXO7, TGIF2LY, CLEC5A, TAS2R4, TAS2R5, TAS2R3, TAS2R38, SSBP1,
TIMP3, WEE2, DENND11, WEE2-AS1, RFPL3S, RFPL3, RTCB, LOC339666, TTLL1, BPIFC, MPDZ, FREM1, NUP50-DT, IFT27, PSIP1, NFIB, SNAPC3, LINC00229, PVALB, CSF2RB, NCF4, NUDT11, PORCN, SYP, SLC38A5,
GPKOW, PRAF2, WDR45, FTSJ1, PLP2, PRICKLE3, TFE3, CCDC120, GRIPAP1, KCND1, OTUD5, TTLL12, DGKK, BMP15, PRR14L, DEPDC5, TSPO, EFCAB6, CACNA1C, DCAF8L2, MAGEB10, MIR548F5, PARVG, USP32P1, SACK1F,
LOC728743, RARRES2, REPIN1, LINC00996, ZNF775, LRRC61, ZBED10P, GIMAP8, GIMAP4, GIMAP7, LOC100130899, CLEC2L, KLRG2, SFI1, FMC1, HIPK2, GIMAP6, GIMAP1, GIMAP5, TMEM176A, TMEM176B, GIMAP1-GIMAP5, NDUFB2, NDUFB2-AS1, ADCK2,
AOC1, MIR3907, CRYGN, WDR86-AS1, GBX1, WDR86, KCNH2, ASIC3, ABCB8, MIR671, ASB10, ABCF2, SMARCD3, CHPF2, NUB1, TMUB1, FASTK, CDK5, SLC4A2, ATG9B, KDM7A-DT, LOC100129148, LUC7L2, FMC1-LUC7L2, DENND2A,
NOS3, MKRN1, RAB19, SLC37A3, XRCC2, SULT4A1, NOL12, CYTH4, MIR3909, TOM1, GLIS3-AS1, MRPS33, HMGXB4, CCDC144A, PACSIN2, EZH2, LOC728554, TTTY22, ZDHHC21, PRSS1, KDM4C, TAS2R40, TMEM139, CASP2, GSTK1,
ELFN2, KIAA0930, MIR1249, OR6V1, OR6W1P, LINC01235, NUP50, LL22NC01-81G9.3, CIMIP4, TST, MPST, KCTD17, AGAP3, GSPT2, NUDT10, EBP, WDR13, GLOD5, TBC1D25, WAS, RBM3, SUV39H1, GAGE12C, GAGE1, GAGE6,
GAGE12H, GAGE12B, GAGE12D, GAGE12E, GAGE12G, PQBP1, TIMM17B, ERAS, PIM2, SLC35A2, PCSK1N, MAGIX, GAGE5, GAGE4, GAGE13, GAGE8, PAGE1, FOXP3, PPP1R3F, GAGE7, GAGE12I, GAGE12J, GAGE12F, GAGE2D, GAGE2E,
GAGE2A, GAGE2B, GAGE2C, KDM7A, APOL3, RASD2, CCNB3, AKAP4, APOL5, MB, LINC00898, CBLL2, YY2, INSL6, GRAP2, TBXAS1, PARVB, HMOX1, MOXD2P, ADSL, RHEB, TNRC6B, UHRF2, IL33, LOC93432,
PAGE4, UBN2, PRKAG2-AS1, MTRNR2L6, PRKAG2, PDIA4, ACTR3B, ATP5MGL, APOL2, ARFGAP3, LGALS1, SH3BP1, C7orf33, CDC42EP1, LGALS2, MIR659, MIR658, DDX53, MIR4764, PDXP, ANKRD54, GALR3, KRABD3, ZNF467, SSPOP,
EIF3L, TAS2R41, FAM131B, ZYX, TAS2R60, EPHA1, OR9A2, SCUBE1, PHF21B, CLCN1, PRAMEF2, H1-0, GCAT, AK3, CDC37L1, PLPP6, SPATA6L, MIR101-2, RCL1, ZNF182, CCDC22, ZNF81, HDAC6, SSX5, GATA1,
APOL1, PPP6R2, TRIOBP, UPK3A, SHROOM4, CDPF1, APOL6, ENTHD1, APOL4, RNU12, SLC1A1, CYB5R3, PHEX-AS1, SIRAL2, SCARNA23, XGY2, SRY, ZFY, RPS4Y1, LINC00278, GALNT11, TPD52L3, RANBP6, MIR4665, ZNF786,
ZNF425, ZNF398, INSL4, MIR502, MIR188, MIR501, MIR532, MIR362, MIR500A, MIR500B, MIR660, USP27X-DT, USP27X, RLN1, LARGE-AS1, GALNTL5, LINC01003, FABP5P3, MIR4762, LOC100288814, ZNF746, ZNF777, ZNF783, ZNF212, ZNF282,
LOC155060, RIBC2, SMC1B, MFNG, CARD10, POLDIP3, A4GALT, GGA1, FBLN1, MIR3201, PTCHD1, SOFU1, KEL, TRPV5, EPHB6, TRPV6, PDGFB, MIR4534, SOX10, ZNF767P, POLR2F, LOC284933, GLIS3, GLDC, PARP12,
DENND6B, CBX7, PRR34-AS1, PRR34, NTM, WNT7B, MYH9, SSX1, SSX3, HDAC10, MAPK11, MAPK12, PLXNB2, CACNA1F, LOC730668, ATF4, RPS19BP1, CACNA1I, GTSE1-DT, PKDREJ, TTC38, CELSR1, TRMU, GTSE1, MAFF,
KLHL34, SMPX, CNKSR2, PHEX, MBTPS2, PCYT1B, POLA1, ARX, SYN3, MIR3619, CD274, ISX, GIMAP2, MLANA, ERMP1, BRD10, ATP6V0E2, ATP6V0E2-AS1, CLCN5, APOBEC3C, TMEM51, APOBEC3D, TRG-AS1, HCCS, FAM9A,
ATXN10, SHROOM2, MIEF1, MCM5, SNORD43, RPL3, SNORD83A, SNORD83B, SNORD139, LOC100506472, TAB1, ZNF862, MGAT3, C22orf23, SYNGR1, MICALL1, PLGRKT, APOBEC3B, GRAMD4, APOBEC3H, LINC00899, PPP1R2C, RGPD4, ZNF630, TMEM178B,
APOBEC3A, SMS, PDK3, SUPT20HL1, ZFX-AS1, EIF2S3, PRDX4, MIRLET7B, MIR4763, MIRLET7A3, APOBEC3G, APOBEC3F, SLC16A8, PICK1, PDCD1LG2, AMELX, FAM9B, CERK, MIR4535, CBX6, DNAL4, NPTXR, SUN2, TOMM22, JOSD1,
CLCN4, GTPBP1, TMEM184B, FAM227A, CBY1, RIC1, GPR143, PRSS58, TUBGCP6, PPARA, MAGEE1, KMT2C, MIR4435-2HG, SUPT20HL2, CXorf58, KLHL15, ZFX, ACOT9, RBFOX2, MIRLET7BHG, XAGE5, GEMIN8, EGFL6, BAIAP2L2, ANOS1,
VCX3B, TAFA5, RLN2, GLRA2, LINC01203, CSNK1E, KDELR3, MIR651, VCX2, DMC1, KCNJ4, TBC1D22A, RLIM, TLR7, MSL3, NAP1L2, NAP1L6P, CDX4, SELENOO, RPS26P11, MIR3667HG, PBDC1, MAGEE2, TTC3P1, RRP7BP,
ACTR3C, APOO, DDX17, SPANXN5, TAS2R39, TCEANC, FAM9C, LINC01310, WWC3, TBL1X, MIR548AJ2, MOSPD2, FANCB, ATXN3L, MIR4767, PANX2, TRABD, XIST, MIR374A, MIR374B, MIR421, MIR374C, ZCCHC13, MIR545, TLR8-AS1,
TLR8, MAP2K4P1, PABPC1L2B, PABPC1L2A, PRPS2, ESPNP, DPP6, EIF1AX, RPS6KA3, SCARNA9L, SAT1, XAGE3, OFD1, TRAPPC2, RAB9A, TMSB4X, ARHGAP8, VEGFD, ASB11, PIGA, ASB9, GS1-600G8.3, JPX, SLC16A2, RTL5,
FLJ44635, PIN4, ERCC6L, MID1IP1, NALF2, LOC729609, MIR23C, MAP7D2, NDUFA9, DYRK4, AKAP3, MGAM, RABL2B, ARL2BP, RSPRY1, GPM6B, BEND2, CA5B, INE2, AP1S2, ZRSR2, BMX, CLTRN, MOV10L1, SCML1,
RAI2, FTX, ZBED4, TSPY2, APOBEC3A_B, C22orf42, CITED1, GCNA, CXCR3, PHKA1, RPS4X, SSX6P, BCLAF3, MLC1, PDZD11, P2RY4, AWAT1, GDPD2, DLG3, TEX11, FERRY3, RAD51AP1, KCNA6, GALNT8, FGF6,
VCX, PLLP, SMC1A, RIBC1, HSD17B10, KDM5C, TSPYL2, GPR173, SSX8P, SSX7, GRPR, ACE2, KCNA1, KCNA5, BRAF, PUDP, TSIX, MID1, ZDHHC15, ABCB7, NLGN3, MED12, FOXO4, SNX12, IL2RG,
CXorf65, OGT, INGX, HDAC8, LOC100132741, LINC00891, LOC90834, BRD1, TSPAN9, SH3KBP1, SYTL5, ARR3, RAB41, KIF4A, PDHA1, FGF23, DAZ1, NTF3, PNPLA4, IQSEC2, FAM153A, RS1, CDKL5, SCML2, SPIN3,
PIM3, CRELD2, CHIC1, NONO, ITGB1BP2, GJB1, ZMYM3, TAF1, ALG12, NHSL2, SLC7A3, IL17REL, RPL23AP82, MAP3K15, CNTNAP2, STS, MIRLET7F2, MIR98, ARHGAP6, B4GALNT3, PHKA2-AS1, PHKA2, MIR548AX, RBBP7, S100G,
CA5BP1, REPS2, ADGRG2, ACR, MIR4768, TIGAR, ARSA, PPEF1, TXLNG, CTPS2, NHS, FRMPD4, MIR4770, NLGN4X, SHANK3, KDM5A, JAK2, MIR4273, CCDC77, LINC00960, FRG2C, PARP11, OTUD6A, DGAT2L6, MIR676,
AWAT2, PLA2G6, ANO2, OR4F5, VCX3A, KRT17P5, PHETA2, NAGA, MIR1324, RNU6-71P, ZNF705G, MAPK8IP2, NINJ2, MIR33A, HUWE1, EVPLL, SMDT1, NDUFA6, MCHR1, LOC389906

Low copy number (1682):
CCDC171, PALM2AKAP2, LGALS8, VEPH1, BNC2, CYTH3, AJAP1, L1CAM, MECP2, MIR718, IRAK1, MIR3202-2, MIR3202-1, CDC123, TLL2, COL28A1, GPR158, IGSF3, MAGEA1, MIR105-2, MIR105-1, MIR767, LAGE3, PLXNA3, GDI1,
FAM50A, SLC10A3, ATP6AP1, DNASE1L1, TAFAZZIN, SNORA70, RPL10, SMIM9, SNORA56, CTAG2, ELAVL2, TMEM187, BGN, ZNF275, RAB39B, BRCC3, MTCP1, CMC4, FUNDC2, MLLT10, GABRQ, CETN2, DKC1, SNORA36A, MIR664B,
AVPR2, NAA10, RENBP, ARHGAP4, PDZD4, HCFC1, SSR4, IKBKG, G6PD, FAM3A, CLIC2, ZNF618, NOL11, SNORA38B, C17orf58, KPNA2, CCND1, FGF19, LTO1, GABRR2, LINC00842, FDXR, CDR2L, HID1, GRIN2C,
OTOP2, USH1G, NAT9, MIR3615, NHERF1, CD300LF, MAGEA3, EMD, MPP1, ABCD1, BCAP31, PNCK, SLC6A8, IDH3G, PLXNB3, SRPK3, OPN1LW, DUSP9, ZFP92, MAGEA8, FATE1, EOLA1, IDS, EOLA1-DT, TMEM185A,
SLC39A11, CCDC121, GPN1, SUPT7L, SLC4A1AP, BPTF, MIR635, WIPI1, PRKAR1A, ANKRD13D, ALDH3B2, GSTP1, TBX10, SSH3, ACY3, TBC1D10C, CLCF1, RAD9A, DOC2GP, NUDT8, PPP1CA, NDUFV1, CABP2, CARNS1, GPR152,
CDK2AP2, TMEM134, RPS6KB2, PTPRCAP, CORO1B, CABP4, MYEOV, FGF4, CLVS1, MRGPRF, TSGA10IP, SART1, MRGPRD, KCTD2, SLC16A5, C11orf24, ATP5PD, MRPL58, OTOP3, FADS6, SLC38A12, RAB37, MAGEA12, TREX2, MAGEA10,
MAGEA4, MIR452, GAB3, CCNQ, MIR2114, EOLA2-DT, MTMR1, CNGA2, MTM1, GPR50, MIR4330, VMA21, HMGB3, FMR1, FMR1-AS1, FMR1NB, CD300LB, CD300LD-AS1, CD300LD, SPANXB1, SLITRK4, LOC440461, AMZ2, MIR4524B, MIR4524A,
ABCA9, ABCA10, ABCA8, KDM2A, GRK2, POLD4, PC, C11orf86, AIP, PITPNM1, LRFN4, RCE1, TOP6BL, CST6, GAL3ST3, BANF1, EIF1AD, CATSPER1, SF3B2, FGF3, ABCA6, AP5B1, RNASEH2C, KAT5, DRAP1,
C11orf68, LINC00674, GPRC5C, CD300A, GPR142, BTBD17, DNAI2, ZNF815P, CSAG1, LOC100533997, MAGEA5P, TKTL1, TEX28, OPN1MW, OPN1MW2, EOLA2, MAGEA11, ALDH3B1, MIR4691, NDUFS8, GADL1, F8, TCIRG1, SPANXC, LDOC1,
SPANXN4, MAGEC2, UBE2NL, ABCA5, LIPA, RHOD, SPTBN2, RBM14-RBM4, RBM4, RBM4B, ZDHHC24, CD248, CCS, SLC29A2, KLC2, RAB1B, PACS1, TMEM151A, YIF1A, CNIH2, CCDC87, RIN1, B3GNT1, BRMS1, RBM14,
ACTN3, SYT12, FOSL1, CTSW, CCDC85B, FIBP, IGHMBP2, SNX32, KIF19, MGC16275, RPL38, LINC00632, CDR1, SOX3, RPS6KA2, GABRE, CD99L2, PASD1, KMT5B, CHKA, ZNF512, MAGEC3, MAP2K6, SLC16A6, UTP14A,
RAB33A, ZDHHC9, MRPL11, NPAS4, PELI3, BBS1, CDKN2A-AS1, MRPL21, KCNK7, TESMIN, GAL, LRP5, MUS81, FADD, PPFIA1, CTTN, MIR548K, COG1, SSTR2, VCF1, SLITRK2, MIR506, MIR514B, MIR507, MIR508,
MIR510, MIR509-2, MIR509-1, MIR509-3, ATP2B3, RBM41, DNAAF6, PRPS1, RIPPLY1, THOC2, PSMD10, TMEM255A, UPF3B, ZBTB33, RHOXF1, RNF113A, NKAP, NKAPP1, PRRG3, SOWAHD, RPL39, SNORA69, MIR548I4, ZCCHC12, IL13RA1,
SLC25A5-AS1, LONRF3, MIR1277, PGRMC1, SLC25A5, VBP1, C2CD2, CPSF4L, CD300E, ETDB, SMIM10L2B, SMIM10L2A, ZNF449, INTS6L, MIR890, MIR891A, MIR891B, MIR888, LOC100130987, PRR32, GPR119, SLC25A14, RBMX2, BCORL1, ENOX2,
XPNPEP2, ZNF280C, AIFM1, SASH3, OR13H1, DCAF12L1, HPRT1, PHF6, DPP3, MIR450A1, MIR450A2, MIR424, MIR503, MIR450B, MIR542, MIR503HG, PLAC1, LINC00629, CTSF, TPCN2, ZNRD2, ZNRD2-DT, FAM89B, EHBP1L1, SCYL1,
CFL1, ANO1, MTNAP1, PPP6R3, TMEM179B, TMEM223, TAF6L, POLR2G, FHL1, MAP7D3, ADGRG4, BRS3, MIR934, HTATSF1, STMND1, RBMX, SNORD61, GPR101, ARHGEF6, CD40LG, FGF13, SRD5A1P1, ZBTB3, TTYH2, MIR320D2,
ATP9A, WDCP, MFSD2B, RADX, XKRX, NOX1, CSTF2, PWWP3B, TBC1D8B, COL4A5, BEX5, NXF4, GPRASP2, TSC22D3, VSIG1, TCEAL6, TEX13B, IL13RA2, LUZP4, CUL4B, SNORA35, MIR1912, MIR1911, MIR1298, MIR448,
ATP1B4, MIR766, MIR764, MIR1264, STEEP1, LAMP2, UBE2A, NDUFA1, SH2D1A, CT47A7, CT47A4, CT47A3, CT47A2, CT47A1, CT47A9, CT47A8, GLUD2, CT47B1, CT47A6, CT47A5, CT47A12, CT47A11, CT47A10, UNC93B1, PLAAT5,
SMIM10, RTL8B, RTL8A, RTL8C, ZNF75D, CT55, MAGEC1, MIR892A, MIR892B, ARSG, SH3PXD2A, IGSF1, KCNJ2-AS1, SMARCA1, APLN, ARHGAP36, RAP2C, STK26, MIR18B, MIR92A2, MIR106A, MIR363, MIR20B, MIR19B2, TFDP3,
USP26, CCDC160, PABIR3, MOSPD1, PABIR2, SOX9, CDC42EP2, MALAT1, NEAT1, LTBP3, MIR612, MAP3K11, SIPA1, MIR4489, RELA, MIR4690, SNHG1, SNORD30, SNORD31, SLC3A2, SNORD22, SNORD25, SNORD27, SNORD26, SNORD29,
SNORD28, CHRM1, SLC22A6, HNRNPUL2-BSCL2, TTC9C, SCGB1A1, AHNAK, GNG3, HNRNPUL2, BSCL2, LRRN4CL, B3GAT3, C11ORF48, EEF1G, ROM1, CSKMT, TUT1, UQCC3, UBXN1, SNORA57, INTS5, GANAB, OVOL1, ENTR1, PMPCA,
FTH1, SCGB1D1, SCGB1D2, SCGB2A1, C9orf163, INPP5E, SEC16A, YIPF6, CT45A6, MMGT1, SLC9A6, LINC00892, MIR514A3, MIR514A2, LCN1, OBP2A, LINC01502, PAEP, ZIC3, LCN9, SOHLH1, MIR504, FGF13-AS1, TMEM250, CXorf66,
MIR505, SCN1A, LOC400620, B3GALT2, UBL4A, MORC4, RNF128, TRMT2B, TMEM35A, TAF7L, RPL36A-HNRNPH2, ARMCX4, ARMCX1, ALG13, HNRNPH2, CENPI, TRPC5OS, TIMM8A, BTK, SRPX2, RPL36A, GLA, ARMCX2, ZMAT1, CLDN2,
XIAP, LINC00630, ARMCX5, TMSB15A, GPRASP1, ARMCX5-GPRASP2, GPRASP3, RAB40AL, SLC6A14, IRS4, AGTR2, COL4A6, KCNE5, NXT2, CT83, MCTS1, C1GALT1C1, AKAP14, MIR4329, SEPTIN6, NKRF, DSCAM, NSDHL, LOC100129520, DDX1,
SLC22A9, SLC22A10, UBAC1, CDC42EP4, SPANXN2, SPANXN3, SPANXD, SPANXN1, KCNJ2, KCNJ16, ELF4, MBNL3, GPC4, HS6ST2-AS1, DIP2C, SLC22A25, CDCA5, VPS51, ZFPL1, TM7SF2, ZNHIT2, ARL2, BATF2, NAALADL1, SNX15,
ARL2-SNX15, SAC3D1, GPHA2, MAJIN, POLA2, PCNX3, CPT1A, EFEMP2, NXF1, WDR74, STX5, TMEM258, FEN1, MIR611, FADS1, RAB3IL1, FADS2, MIR1908, BEST1, SCGB1D4, KLHL13, EFNB1, SAGE1, GLT6D1, MAGEA6,
MYMK, ASRGL1, RTN3, ZFTA, SPINDOC, NUP62CL, TSPAN6, ARMCX6, ARMCX3, SYTL4, TNMD, PLAAT2, BEX4, LGALS12, PLAAT4, TCEAL8, BEX2, BEX3, TCEAL9, RAB40A, TCEAL2, TCEAL7, TCEAL5, TCEAL3, TCEAL1,
TCEAL4, SERTM2, ATG4A, PLS3, ESX1, CAPN6, AMOT, PPM1H, KIAA1210, DOCK11, WDR44, BRD3OS, FCN2, FCN1, MIR3689D2, MIR3689D1, MIR3689C, MIR3689B, MIR3689A, MIR3689F, MIR3689E, C8G, LCNL1, CLIC3, PTGDS,
LCN12, PAXX, DPP7, LCN8, LCN15, DIPK1B, SNHG7, LOC100128593, LCN6, SNORA17A, SNORA17B, LCN10, CCDC183, CCDC183-AS1, TMEM141, CDKN2A, KCNT1, CAMSAP1, FAM163B, DCAF12L2, CYP27C1, EHD1, CATSPERH, MRPL49, SYVN1,
FAU, SLC22A8, CDC42BPG, PPP2R5B, FRMD8, SLC22A20P, FADS3, LOC100505718, MTA2, EML3, GTF3C4, TTF1, PJA1, RPL7A, CACFD1, ADAMTS13, SURF1, SURF2, SURF4, SURF6, MED22, SNORD36A, SNORD36C, SNORD36B, STKLD1,
SNORD24, REXO4, SLC2A6, STARD8, OBP2B, GBGT1, DAGLA, VGLL1, MIR4674, AGPAT2, EGFL7, MIR126, LOC401557, MYRF, MYRF-AS1, MCF2, SHANK2-AS1, SYT7, LRRC10B, MIR4488, TMEM216, DDB1, TMEM138, CPSF7, CYB561A3,
VWCE, TKFC, UBXN2A, PNMA5, ZMYND19, HAUS7, MARK2, RCOR2, ATL3, PCDH19, DRP2, BEX1, MORF4L2-AS1, MORF4L2, TMEM31, NXF5, DCX, GUCY2F, CRIPTO3, RTL9, RBMXL3, SLC25A43, RBM19, FBXW5, AJM1,
EDF1, MAMDC4, RABL6, MIR4479, PHPT1, MIR4292, LRRC26, MIR3621, TRAF2, GRIN1, ENTPD2, MAN1B1-DT, LINC02908, FUT7, UAP1L1, NPDC1, ABCA2, MAN1B1, SAPCD2, MIR3664, PPP1R26-AS1, DPH7, LOC645949, FRMD7, GPC3,
NRXN2, RASGRP2, SLC22A12, SLC22A11, MEN1, MAP4K2, CAPN1, DPF2, TIGD3, SLC25A45, FAM86C1P, RNU6ATAC, SNORD62B, SNORD62A, PRRC2B, ANAPC2, RNF208, TMEM203, NDOR1, CIMIP2A, RNF224, SLC34A3, CYSRT1, STPG3-AS1, TUBB4B,
TPRN, SSNA1, STPG3, NRARP, NELFB, UCK1, DDX31, BARHL1, AR, MED27, RALGDS, MIR602, RPLP0P2, POMT1, EHMT1, DONSON, PKNOX1, NDUFV3, SAXO4, U2AF1, SON, LOC643486, PNMA3, ARRDC1-AS1, ARRDC1,
H2BW2, TMSB15B, TRPC5, ARL13A, ACSL4, AMMECR1, SLC25A53, ZCCHC18, LOC286437, FAM199X, SNORD96B, MBP, LINC00511, FLNA, ADAMTSL2, PPP1R26, FAM20A, NACC2, MRPL41, MIR4669, MS4A13, MS4A8, MS4A15, MS4A10, CCDC86,
PTGDR2, ZP1, TMEM132A, PRPF19, TMEM109, SLC15A3, OLFM1, MIR192, MIR194-2, PYGM, SF1, SLC22A24, TRMT112, PPP1R14B, KCNK4, CATSPERZ, CCDC88B, MIR1237, PRDX5, RPS6KA4, ESRRA, BAD, GPR137, MS4A5, MS4A7,
MS4A6E, CFAP77, CD5, INCENP, SPACA9, SETX, GTF3C5, DHCR7, FLJ42102, CELP, MIR514A1, ENTPD8, NSMF, NOXA1, DBH, F9, CRYZL1, FAM86C2P, CBS, ATAD2B, GART, ATP5PO, SLC5A3, LOC100129216, COX8A,
NAA40, MRPS6, PLP1, LHFPL1, PIERCE1, TENT5D, MRPS2, ACTRT1, TFF1, RSPH1, LINC00301, FKBP2, PLCB3, TFF2, TMPRSS3, RXRA, ZXDB, SPIN2A, WDR5, LINC00310, SMIM11, KCNE2, MS4A12, MS4A14, NADSYN1,
KRTAP5-7, KRTAP5-10, KRTAP5-11, KRTAP5-8, KRTAP5-9, NTNG2, GFI1B, SARDH, LINC00469, PLPP7, TSC1, QRFP, IL10RB-DT, FLRT1, IL10RB, SDHAF2, DNAJC28, OR5AK2, OR5AK4P, LINC00649, IFNAR2, NRK, LINC01548, NXF3, SERPINA7,
GLRA4, RAB9B, CHRDL1, BRD3, MID2, TFF3, UBE2DNL, TAS2R43, IFNAR1, SH3BGRL, FAM157A, MIR548M, FIRRE, HS6ST2, LAMTOR1, FOLR3, MIR3165, CD6, ATG2A, TRPT1, NUDT22, VEGFB, DNAJC4, CRYAA, RNF121,
IL18BP, LOC100133315, DNLZ, CARD9, MS4A6A, SCGB2A2, OR1J4, OR1J2, OR1J1, OR1L8, OR1N2, OR1N1, OR1L4, OR1L3, OOSP2, MS4A3, TGIF2LX, OR1L1, CPXCR1, VPS37C, AK8, MRPL16, PNPLA7, ABO, ODF2,
CERCAM, CT45A5, AIF1L, CEL, FAM78A, SLC25A25-AS1, PTGES2-DT, PTGES2, BBLN, ATP11C, TMLHE, COQ4, SLC27A4, TRUB2, MIR219A2, MIR219B, SWI5, URM1, GOLGA2, OR5M1, OR5AP2, OR5AR1, OR9G1, OR9G9, OR9G4,
TEX13A, MIR3978, ZNF711, SATL1, POF1B, FOLR1, UMODL1-AS1, PHOX2A, INPPL1, FOLR2, LHX2, MIR601, CRB2, MIR600HG, MIR600, GPR21, STRBP, ZNF295-AS1, ZBTB21, OLIG1, OR8H2, OR8I2, TMEM50B, POU3F4, BRWD3,
LINC02907, OR5AS1, OR5F1, OR7E5P, OR10AG1, TRIM51, OR5D16, MIR139, ZBTB26, ZBTB6, DMRTA1, SNORD90, MORN5, NDUFA8, GAPVD1, FERMT3, SPDYC, IFNGR2, SLC66A3, DKFZP434A062, GPSM1, SPIN2B, MIR4673, MS4A4A, OR5L2,
OR5D18, OR5C1, OR1K1, LHX6, OR1B1, OR1L6, OR1Q1, PITPNC1, MS4A2, OR10V1, CBLIF, PTGS1, MRRF, RBM18, OR8J3, OR5J2, OR8H3, OR8K5, GLE1, NAIF1, SLC25A25, FIBCD1, PGA5, EEIG1, DPM2,
PIP5KL1, CIZ1, MIR199B, MIR3154, APLNR, LRRC55, MACROD1, SNAPC4, PLAAT3, ST6GALNAC4, ST6GALNAC6, MIR3162, OSBP, OR4D11, OR4D9, OR5AN1, OR5M10, OLIG2, HMGN5, OR5I1, OR5W2, ZER1, STARD10, MIR4692, ARAP1,
PDE2A, LRTOMT, ANAPC15, RAPGEF1, NUMA1, PDCL, RC3H2, RABEPK, HSPA5, STIP1, CLIC6, RPL35, WDR38, CIMIP5, GOLGA1, ARPC5L, CLPB, ADGRD2, NR5A1, CBLB, OR5M11, OR5D13, OR5D14, OR5L1, C9orf78,
TCN1, SLC37A1, OR10V2P, OR5A2, OR5A1, LRRC3, LRRC3-DT, OR5T2, CFAP410, KRTAP10-3, KRTAP10-2, KRTAP10-1, TSPEAR-AS2, KRTAP10-6, KRTAP10-5, KRTAP10-4, OLFML2A, PRG3, PRG2, NUP214, SDK2, NRON, DNM1, SSRP1, CNOT12,
P2RX3, FAM111A, MPEG1, DTX4, SUMO3, MIR2861, CDK9, MIR3960, FPGS, CFAP157, MIR3911, PTRH1, STXBP1, TTC16, SH2D3C, TOR2A, STAG2, AK1, MIR4672, HTR2C, TMEM164, ATG16L2, KRTAP12-1, KRTAP12-2, KRTAP10-8,
KRTAP12-3, KRTAP12-4, KRTAP10-9, KRTAP10-11, PATL1, KRTAP10-10, OR4D10, LOC100129034, CYLC1, LINC01547, OR5T3, PAXBP1-AS1, EPCIP, SYNJ1, ZDHHC12, LOC100506100, SH3GLB2, PKN3, DOLK, SPOUT1, TBC1D13, ENDOG, PHYHD1, LRRC8A, CFAP298,
MIR4478, LHX3, ZBTB43, LINC00160, ZBTB34, UBE2G2, ANGPTL2, FLJ33534, MIR181B2, MIR181A2, MIR181A2HG, FAAH2, OR8U3, OR5M8, OR5M9, OR5M3, OR8J1, OR8U1, NTMT1, ASB6, PTGES, TOR1A, TOR1B, STX3, PFKL,
AIRE, ICOSLG, SLC43A3, SLC43A1, TIMM10, PWP2, GATD3, LCN2, LIPT2, MIR4696, NAP1L3, GLYATL1, FAM111B, ENG, RPL12, SNORA65, ZNF79, GGTA1P, LRCH2, PAK3, XRCC6P5, KLHL4, APOOL, HDX, LINC01239,
PICSAR, LINC00163, ROCK2, OR8K3, OR8H1, OR5T1, OR8K1, RABGAP1, LINC00963, LINC00159, PAXBP1, EPCIP-AS1, DYNC2I2, C9orf50, SPTAN1, ATG7, LINC02913, SET, IER5L, KYAT1, NUP188, MAPKAP1, TPBGL, SNORD15B, SNORD15A,
KLHL35, RPS3, MIR326, TCP10L, NDE1, EXOSC2, SNORA80A, URB1-DT, LOC100129027, EVA1C, POLE3, ALAD, HDHD3, SCAI, BSPRY, C9orf43, PTPRD, RRP1, LOC284837, CSTB, RRP1B, PDXK, MIS18A, NEK6, TOR4A,
DNMT3L, TMX2, SELENOH, BTBD18, UBE2L6, CLP1, RTN4RL2, MIR130A, SMTNL1, SERPING1, YPEL4, MEGF9, CDK5RAP2, QSOX2, RELT, P2RY6, OR2AT4, POLD3, KCNE3, SLCO2B1, FAM133A, GPR107, MRPL48, COA4, DNAJB13,
UCP3, UCP2, SLC2A8, HMGN1, ITGB2, ITGB2-AS1, LRSAM1, OTUB1, LRRC37A5P, GNG10, UGCG, MIR4668, SHOC1, SUSD1, BRWD1-AS1, GABRA3, MIR548AN, AFF2, NCS1, GYG2, OR4D6, SLX9, MYH11, NIBAN2, LOC100272217,
CRAT, PSMB7, PPP6C, DOLPP1, MIGA2, RNF169, ARRB1, SERPINH1, GDPD5, MOGAT2, SSR4P1, PRDM12, FAM168A, SPATC1L, FTCD, PCBP3, COL6A1, COL6A2, PBX3, SLC31A2, SLC46A2, FKBP15, PRPF4, RNF183, CDC26,
PRH1-PRR4, RGS3, WDR31, NR6A1, ZDHHC5, MED19, PRRX2, MRAP, URB1, ASS1, OPHN1, CTNND1, KRTAP10-7, DEFB108B, LOC100288842, PSMD5, ARHGEF17, P2RY2, CHRDL2, P4HA3, PGM2L1, SPCS2, ABCG1, PLEKHB1, ITSN1,
GARNL3, UNC5C, SH3BGR, COL5A1, AGPAT3, CBR1, SETD4, MAMLD1, CBR3, CHM, CHAF1B, MORC3, COL18A1-AS2, NBAS, MS4A1, PTPA, POFUT2, LOC642852, DSCAM-AS1, RCAN1, LOC283214, TTLL11, DGAT2, MIR802, MAP6,
SOD1, SCAF4, PABPC5, LINC01426, RALGPS1, KRTAP10-12, SLC31A1, FAM225A, MIR4760, UMODL1, KCTD21, GLYAT, MCM3AP-AS1, GLYATL2, LINC00114, LSS, KCTD14, B3GALT5-AS1, B3GALT5, TMX2-CTNND1, FBXW2, THAP12, PSMG1, BRWD1, CUTALP,
NEU3, TRAPPC10, PPME1, TRPM2, PAAF1, GET1, OR2K2, FCHSD2, LCA5L, CLNS1A, ZFP37, IGSF5, C2CD3, USP20, FUBP3, SIM2, OMP, KLHL29, WNT11, OCRL, XRRA1, KRTAP19-8, MVB12B, DSCAM-IT1, AAMDC,
INTS4, LINC00323, PLAC4, MIR3197, UBASH3A, LINC00313, THRSP, KCNE1, WDR4, MCM3AP, FOXD4L3, ZNG1E, TXN, OR9Q2, OR10W1, TXNDC8, OR9I1, OR6Q1, ZFP91, ZFP91-CNTF, CNTF, MIR147A, DSCR8, DSCR4, DSCR10,
GDPD4, PTTG1IP, BRINP1, AQP11, ALG8, NDUFC2-KCTD14, NDUFC2, RSF1, B3GNT6, HUNK, RPA4, LMX1B, RAB6A, PIGP, OR10Q1, LOC283194, INIP, KRTAP11-1, KRTAP21-3, KRTAP21-2, KRTAP21-1, ABL1, BACE2, SNX30, KRTAP7-1,
OR13C4, OR13F1, LINC00319, DIP2A-IT1, YBEY, LPXN, OR5B21, OR5B2, OR5B12, ETS2, MUSK, RTL4, LINC00189, TENM1, FNBP1, TSKU, GRIK1-AS1, PCP4, RUNX1-IT1, MYO7A, PDE9A, CAPN5, DSCR9, EMSY, OR1S1,
OR1S2, OR13D1, LOC286367, OR13C9, KRTAP8-1, FAM225B, LAMC3, AMBP, GUCY2EP, OR13C3, OR13C8, OR8U8, DAB2IP, C21orf58, PCNT, TMEM268, ATP6V1G1, OR5B3, OR5B17, OR9Q1, COL18A1-AS1, ZNF483, PTGR1, ECPAS, SMC2,
RIPK4, DNAJC25, DNAJC25-GNG10, LINC00111, LOC100133286, KIF12, MIR455, LTN1, MX2, PPP3R2, RNF20, VPS26C, UVRAG, LRRC32, TTC3, GAB2, RIPPLY3, OR4C46, ADARB1, NIPSNAP3A, NIPSNAP3B, KRTAP20-4, KRTAP6-3, KRTAP20-1, KRTAP22-1,
KRTAP22-2, KRTAP6-2, KRTAP6-1, KRTAP20-3, KRTAP20-2, USP35, HSDL2
